hsa-miR-671-5p (part 2 of 2)
Homo sapiens, DIANA-TarBase v9

Targets supported by HITS-CLIP, PAR-CLIP, qCLASH, continued:
- SDC1 (syndecan 1)
- SF1 (splicing factor 1)
- SF3B3 (splicing factor 3b subunit 3)
- SMAD3 (SMAD family member 3)
- TET3 (tet methylcytosine dioxygenase 3)
- THBS1 (thrombospondin 1)
- TMEM115 (transmembrane protein 115)
- TMEM127 (transmembrane protein 127)
- TMEM214 (transmembrane protein 214)
- TUBA1A (tubulin alpha 1a)
- TUBA1B (tubulin alpha 1b)
- ZFAND3 (zinc finger AN1-type containing 3)
- ZNF281 (zinc finger protein 281)

Targets supported by HITS-CLIP, qCLASH (15):
ATP6V1G2-DDX39B BCAT2 BICC1 DDX17 EEF1A2 GPS1 HIPK2 INPPL1 MARCKSL1 MCM5 NEO1 PPP2R5C PSMB2 SP1 USP36

Targets supported by Microarrays (126):
KIF20B, GBP6, TSPAN7, MYPN, CCNE2, LYPD2, THBD, RCAN1, FAM111B, BRIP1, CDK1, MYOZ3, XRCC2, DND1, RASD2, RASD1, FOXA1, SLC7A11, COL26A1, DPYSL3, SREK1IP1, DIAPH3, SCEL, NARS2, TWF2,
BUB1B, H4C4, ID3, TGM1, KLK5, SNCA, CDC6, PTGER4, ZFP69B, PLAC8, TCOF1, ADAM21, NPPC, SESN3, TEX30, CCNA1, REEP4, ANXA10, SSX7, POMK, OR51S1, CD248, ANLN, KRTAP10-1, ZNF431,
ZWINT, DHRS3, H2AC21, PRAMEF20, RACGAP1, AOX1, LSM3, GLYR1, KLF7, ATF3, SERPINB7, CENPH, GPN3, CSRP2, RFC4, CAVIN3, H2BC14, TTK, PSG4, CTSV, RPEL1, H1-5, DKK1, TINAGL1, MAOB,
AP1AR, UIMC1, TTC5, KRTAP10-2, ESCO2, LMAN2L, NCAPH, H1-1, C1orf116, MCM3, IL24, MPP7, HELLS, TMCC2, HMGB2, EPCAM, C4orf46, AMMECR1, EXO1, ASNS, NDUFB5, ANXA3, MRPS35, CLSPN, SOCS6,
B4GALT6, MNAT1, GRAP, CHST14, CDK7, FANCI, NSF, RFC3, LRATD2, TRAFD1, ZWILCH, POP5, KIF4A, TAGLN, ERVW-1, KRTAP4-5, NRG1, IGFLR1, CCDC121, RAD51AP1, TXNIP, RAET1E, C3orf52, DTL, SERPINB13,
CYP1A1

Targets supported by Microarrays, PAR-CLIP (9):
- TBCCD1 (TBCC domain containing 1)
- SLC2A3 (solute carrier family 2 member 3)
- SAMD9 (sterile alpha motif domain containing 9)
- GPRC5A (G protein-coupled receptor class C group 5 member A)
- RASSF5 (Ras association domain family member 5)
- TRIM23 (tripartite motif containing 23)
- SMC2 (structural maintenance of chromosomes 2)
- ANP32E (acidic nuclear phosphoprotein 32 family member E)
- OTUD1 (OTU deubiquitinase 1)

Targets supported by PAR-CLIP (1239):
ABI1, ABL1, ABLIM1, ACBD6, ACP4, ACSL4, ACTL6A, ACVR1C, ADAM17, ADAMTS18, ADCY9, ADGRE5, ADNP, ADO, ADPRH, AFF4, AFTPH, AGBL5, AGPAT1, AGPAT5, AHCTF1, AHDC1, AHNAK, AJUBA, AK2,
AK4, AK9, AKAP10, AKAP12, AKAP13, ALDH9A1, ALDOC, ALG11, ALG6, AMBRA1, ANKEF1, ANKFY1, ANKHD1-EIF4EBP3, ANKRD10, ANKRD13A, ANKRD13B, ANKRD13C, ANKRD28, ANKRD30B, ANKRD33B, ANKRD40, ANKRD49, ANKS6, ANO8, AP1G1,
AP1M2, AP2A2, AP3M1, AP3M2, AP4B1, APOBEC3B, APP, AREL1, ARF5, ARF6, ARHGAP11A, ARHGAP17, ARHGAP31, ARHGAP45, ARHGEF40, ARID3A, ARK2N, ARL1, ARL6IP6, ARL8A, ARLN, ARMC5, ARPP19, ASF1A, ASF1B,
ASXL1, ATAD2, ATF6, ATF7, ATIC, ATOX1, ATP13A3, ATP2B1, ATP5F1A, ATP5MC2, ATP6V1B2, ATP6V1E1, ATRN, AUNIP, AVL9, AZIN1, BACH1, BAG4, BAX, BBX, BCAP29, BCL10, BCL11A, BCL2, BCL7A,
BICD2, BICRA, BIRC5, BIVM-ERCC5, BLCAP, BLOC1S5, BLOC1S6, BLTP1, BLTP2, BNC2, BNIP1, BNIP2, BPNT2, BRD10, BRD3, BRD9, BRI3, BRWD3, BSCL2, BTBD7, BTF3L4, BTG2, BUB3, C5orf22, C6orf62,
C6orf89, C8orf58, CA13, CACNA1I, CALM2, CALU, CAMK2G, CAMKK2, CAMSAP1, CAMSAP2, CAMTA2, CAPN15, CAPRIN1, CAPZA3, CAVIN1, CBFA2T2, CBFB, CBL, CBS, CBX5, CBX6, CC2D2A, CCDC126, CCDC127, CCDC14,
CCDC28B, CCDC71L, CCDC82, CCL22, CCNA2, CCND1, CCND2, CCND3, CCNI, CCNK, CCP110, CCT3, CCT6A, CD2BP2, CD300LG, CD46, CD59, CD74, CDC16, CDC25A, CDC42EP4, CDC42SE1, CDK12, CDK16, CDK17,
CDK2AP2, CDK4, CDK5R1, CDK6, CDKN1A, CDKN2A, CEBPB, CECR2, CELF2, CEMIP2, CEP120, CEP170B, CFL1, CFL2, CGGBP1, CHD1, CHD2, CHST9, CHTF8, CIAO2B, CLASRP, CLK2, CLK3, CLN6, CLPB,
CLPTM1L, CLTA, CLUH, CMPK1, CNIH4, CNN3, CNOT2, CNOT6L, CNPY3, CNST, CNTROB, COA7, COG8, COPB1, COPS7B, COPZ1, COQ10B, COQ8A, COX10, CPEB3, CPM, CPNE1, CPS1, CPSF4, CPSF6,
CPSF7, CPT2, CRAMP1, CREBBP, CRK, CSNK1G1, CSRNP1, CTCF, CTDSP2, CTNNA1, CTSC, CTTNBP2NL, CTU1, CUL3, CUL9, CXCL10, CXorf38, CYB5B, CYB5R4, CYP1B1, CYP7B1, DACT2, DAD1, DAP3, DBN1,
DCAF8, DCBLD2, DCTN1, DCTN4, DDAH1, DDHD1, DDOST, DDX19A, DDX3X, DDX46, DDX47, DENND1B, DENND6A, DESI1, DESI2, DFFB, DGLUCY, DHTKD1, DHX57, DIAPH1, DKK3, DLG3, DMRT1, DMTF1, DNAAF10,
DNAH2, DNAJA3, DNAJB6, DNM2, DOCK11, DOCK5, DOK3, DONSON, DPH1, DPP8, DSE, DTX3L, DUSP10, DVL3, DYNC1LI1, DYNC2I2, E2F1, E2F2, E2F4, E2F7, ECHS1, EDC4, EDEM1, EDRF1, EEF1G,
EFHD2, EFTUD2, EID2, EIF1AX, EIF2AK4, EIF3B, EIF3D, EIF3E, EIF3F, EIF4E, EIF4H, EIF5, ELOA, EMC2, EMC6, EMP3, EMSY, ENAH, ENO1, ENSG00000241489, ENSG00000284292, ENSG00000285304, EP300, EPB41L2, EPC1,
EPDR1, EPN1, EPN2, ERAP1, ERC1, ERCC1, ERCC4, ERF, ERH, ERRFI1, ESD, EXOC5, EYA1, FADS1, FADS3, FAF2, FAM161B, FAM162A, FAM168B, FAM174C, FAM217B, FAM32A, FAM76B, FAU, FAXDC2,
FBN1, FBRSL1, FBXL19, FBXL5, FBXO21, FBXO28, FBXO34, FBXO45, FBXO46, FBXW5, FCHSD1, FCHSD2, FEM1C, FGD6, FGF2, FITM1, FKBP1A, FKBP1C, FKBP8, FKRP, FNIP2, FOS, FOSL2, FOXF2, FOXJ3,
FOXN3, FPGS, FREM2, FSTL3, FUNDC2, FXR1, FZD8, G6PC3, GABPA, GADD45B, GAN, GAREM1, GAS7, GATAD1, GATAD2B, GBP1, GCA, GCN1, GFER, GLB1, GLCCI1, GLCE, GLDC, GLMP, GMPPB,
GNA11, GNB4, GNG12, GNL3, GNL3L, GNPDA2, GOPC, GPATCH2, GPATCH2L, GPATCH3, GPD2, GPNMB, GPR62, GRB2, GRPEL2, GRPR, GSTK1, GTF2F1, GTSF1, H1-2, H1-4, H2AC11, H2AC13, H2AC14, H2AC20,
H2AX, H2BC12, H2BC12L, H2BC18, H2BC9, H3-3B, H3C8, H4C16, H4C8, HCN2, HCN4, HDAC2, HDGF, HEATR1, HERPUD1, HFE, HIC1, HIST1H3B, HIST2H2AA3, HIVEP1, HJURP, HLA-B, HLA-DMA, HLA-DPA1, HLA-DQA2,
HLA-DRA, HMCES, HMG20B, HNRNPA0, HNRNPF, HNRNPL, HNRNPU, HOXA10, HSBP1, HSD17B10, HSP90AB1, HSP90B1, HSPA12B, HSPA4, HSPA5, HSPB8, HSPH1, HYCC2, HYOU1, IBA57, ICA1, ICAM1, IDH1, IER3IP1, IFI16,
IFNGR2, IFRD2, IGF2BP2, IKZF3, IL10, IL15RA, IL21R, ILF3, IMPDH2, ING1, IPCEF1, IPO4, IPO8, IPPK, IQGAP3, IRF1, IRF2, IRF4, ISCU, IST1, ITGA8, ITSN1, JAGN1, JCAD, JDP2,
JMJD6, JUN, KANK1, KAT6A, KAT7, KBTBD8, KCNC1, KCNN3, KCTD1, KCTD5, KDELR2, KDM2A, KDM5C, KDM6A, KIAA1191, KIAA1671, KIAA2013, KICS2, KIF5B, KIFC1, KLC1, KLF13, KLHL15, KLHL18, KLHL21,
KLHL36, KLHL42, KLHL8, KPNA2, KRABD4, KRT18, KRTCAP2, LAMC1, LAPTM4B, LARGE1, LASP1, LATS2, LBR, LCMT2, LDB1, LGR4, LIMA1, LIMCH1, LIMD1, LIMD2, LIN28B, LITAF, LMBR1, LMNA, LMO4,
LMTK2, LNPEP, LNX1, LOC112694756, LONRF1, LPP, LRPPRC, LRRC39, LRRC58, LRRC8D, LTAP1, LY6G5B, LYPLA1, MAFG, MALT1, MAMLD1, MAP2K3, MAP3K20, MAP3K4, MAP3K7, MAP4, MAP7D2, MAPK1, MAPK1IP1L, MAPK6,
MAPRE1, MARK2, MAST4, MASTL, MBD3, MBD4, MBD6, MBNL1, MBNL2, MBNL3, MCCC2, MCF2L, MCL1, MCM2, MCM7, MCU, MCUR1, MDH2, MEAF6, MECP2, MED4, MED7, MEF2D, METTL21A, MEX3A,
MEX3D, MFSD6, MIER1, MIP, MIS18BP1, MKI67, MKLN1, MKNK1, MKRN1, MLEC, MLLT1, MLLT6, MMACHC, MMADHC, MMD, MORF4L1, MPDU1, MPP2, MPZ, MRPL11, MRPL34, MRPS18A, MRPS2, MRS2, MS4A1,
MT-ND3, MTA3, MTARC1, MTARC2, MTCH1, MTCH2, MTF2, MTPN, MUS81, MXD4, MYDGF, NADK, NAGK, NAP1L1, NAT10, NBN, NCK2, NCKAP5L, NCSTN, NDUFA6, NDUFAF3, NDUFC2, NDUFV3, NECAP1, NF1,
NFIB, NGLY1, NGRN, NHSL1, NKIRAS2, NOC2L, NOPCHAP1, NPAS3, NPFFR1, NPM1, NR3C1, NRBP1, NSD2, NSD3, NT5C1B-RDH14, NUAK2, NUB1, NUFIP2, NUP155, NUP50, NXT2, OAS2, OAS3, OCEL1, ODF2,
OGFOD2, OLA1, OLFM1, ORC6, ORMDL3, OSBPL10, OSBPL11, OSBPL7, OSGIN2, P2RY6, P4HB, PABPC1, PABPN1L, PACRGL, PACSIN3, PAG1, PALLD, PALM2, PANK3, PAPOLG, PAPPA, PARM1, PARP1, PARP16, PARP9,
PARS2, PCDH10, PCDH18, PCGF3, PCMT1, PCYT1A, PDCD4, PDCL, PDE4A, PDE7A, PDGFRB, PDK3, PDK4, PDLIM5, PDP2, PDZD8, PEX19, PEX26, PFAS, PGK1, PHACTR4, PHETA2, PHF20L1, PHF7, PHLPP1,
PICALM, PIK3AP1, PIM2, PIP5K1A, PITX1, PKDCC, PKM, PLAG1, PLD1, PLD3, PLEKHA2, PLEKHM2, PLIN3, PLIN4, PLK4, PLOD3, PLP2, PLSCR3, PML, PNMA5, POGK, POLH, POLR1B, POLR1F, POLR2M,
POLR3A, POLR3H, POM121, POM121C, POMGNT1, POU2F2, PPARGC1B, PPIF, PPIG, PPM1K, PPP1R15B, PPP1R9B, PPP2R3B, PPP3CC, PPP4R2, PPP6R3, PPRC1, PPT1, PPTC7, PRCC, PRDM1, PREX2, PRIM2, PRKCSH, PRKD2,
PROSER2, PRPF19, PRPF38A, PRPF8, PRR14L, PRR3, PRR5L, PSKH1, PSMA4, PSMB1, PSMB6, PSMB8, PSMD2, PSME1, PSME3IP1, PSMG1, PSPC1, PTAR1, PTBP1, PTBP3, PTCH1, PTGFRN, PTGR3, PTK2B, PTPA,
PTPRA, PUF60, PUM1, PVRIG, PXDC1, PXT1, PYCR1, QRSL1, QTRT2, RAB11A, RAB15, RAB31, RAB3GAP1, RAB5IF, RAB9B, RAC1, RAD18, RAD21, RAD23B, RAD50, RAD51C, RAD54L2, RALGAPA1, RANGAP1, RASSF3,
RAVER1, RB1CC1, RBL1, RBM10, RBM12B, RBM19, RBM22, RBM27, RBM39, RBM4, RBMS2, RBMX, RCC1, RDH11, REL, REPIN1, REST, REXO1, RFX1, RFX5, RHEB, RHNO1, RHOB, RHOC, RIOX1,
RIPOR1, RIT1, RLF, RNASEK-C17orf49, RNF103, RNF11, RNF111, RNF113B, RNF114, RNF141, RNF146, RNF182, RNF187, RNF217, RNF24, RNF4, RNGTT, RNPEPL1, RPA2, RPL15, RPL24, RPL28, RPL38, RPL8, RPP25L,
RPRD1A, RPRD2, RPS15A, RPTOR, RPUSD3, RRAGD, RRP12, RRP8, RRS1, RTCB, RTF2, RTL10, RTN4RL2, RUNX2, RUNX3, RUSF1, RXRB, S1PR4, SACK1H, SACS, SARS1, SBNO2, SCAMP2, SCAMP3, SCD,
SCLY, SCOC, SDAD1, SDHAF2, SDR39U1, SEC11A, SEC22C, SEC24A, SEC61G, SELPLG, SEMA4D, SEMA6A, SEPHS2, SEPSECS, SEPTIN8, SERINC1, SERINC5, SERP1, SERPINB9, SERPINH1, SERTAD2, SERTAD3, SETD1A, SETD1B, SETD2,
SETD7, SEZ6L2, SF3A3, SF3B1, SF3B2, SFPQ, SGMS2, SGTA, SH3BP4, SHISA5, SIK1, SIK2, SIX1, SKAP2, SLC16A1, SLC16A11, SLC16A13, SLC17A7, SLC25A12, SLC25A3, SLC25A46, SLC29A2, SLC29A3, SLC30A7, SLC36A4,
SLC39A10, SLC39A14, SLC3A2, SLC41A1, SLC45A4, SLC4A1AP, SLC5A6, SLC67A2, SLC6A6, SLC71A3P, SLCO5A1, SMAD5, SMARCB1, SMARCC1, SMARCD1, SMG1, SMIM13, SMIM7, SMOX, SMUG1, SMYD5, SNRPA, SNX1, SNX16, SNX18,
SNX9, SON, SP100, SPARC, SPCS3, SPHK1, SPOCK2, SPPL3, SPRED2, SPRY4, SRC, SRGAP2C, SRP14, SRP72, SRPRA, SRRM1, SRSF6, SSBP1, SSH1, SSU72, ST14, ST7, STARD4, STARD7, STAT2,
STAU1, STBD1, STEAP4, STIM1, STIM2, STK24, STK38, STK38L, STMN1, STOM, STRADA, STRN4, STS, STT3A, SUPT5H, SUPT7L, SVEP1, SWAP70, SYMPK, SYNCRIP, SYNE2, SZRD1, TAB2, TACC1, TAF3,
TAF7, TAF8, TANK, TARDBP, TASOR2, TAX1BP1, TBC1D10B, TBC1D13, TBC1D4, TBK1, TCAIM, TCF25, TCF3, TCFL5, TCIRG1, TDP2, TENT5C, TEPSIN, TERF2IP, TEX19, TFAM, TFCP2, TFDP1, TGIF2, TIMM17A,
TIPARP, TKFC, TLCD5, TLE3, TLE4, TLE5, TLR10, TMBIM6, TMCC1, TMED2, TMED5, TMEM106A, TMEM109, TMEM11, TMEM147, TMEM250, TMEM259, TMEM268, TMEM38B, TMEM43, TMEM64, TMEM87A, TMPO, TMSB10, TMSB4X,
TMUB1, TNFAIP1, TNK2, TNRC6A, TNXB, TOGARAM2, TOMM40, TOR1AIP2, TP53BP2, TP63, TPD52, TPRA1, TPRG1L, TRAM2, TRAP1, TRIM14, TRIM2, TRIM28, TRIM4, TRIM41, TRIM44, TRIM71, TRIM8, TRIP13, TRIR,
TRPC7, TSC1, TSC22D4, TSEN34, TSG101, TSN, TSPAN9, TSPYL1, TSR1, TTC17, TTC3, TTC38, TTC4, TTL, TTPAL, TUBA1C, TUBB, TUBB1, TUBB6, TUSC2, TXNDC12, TXNL1, TXNL4B, TYK2, UBA3,
UBALD1, UBE2D3, UBE2D4, UBE2G2, UBE2H, UBE2O, UBE2Q1, UBE2W, UCK2, UFC1, UGCG, UHRF2, UMPS, UNC119B, UNC50, UNC93B1, UNKL, URB2, URGCP, URM1, USF3, USP10, USP11, USP15, USP21,
USP22, USP25, USP46, USP47, UTP25, VEZT, VGLL3, VHL, VIRMA, VMA12, VPS25, VPS37B, VPS39, VPS45, WASF2, WBP11, WDFY1, WDR25, WDR33, WDR41, WDR59, WDR82, WHAMM, WNK1, WTIP,
WWP2, XPO4, XPO5, XPO7, XPOT, XRCC5, XRN2, YAE1, YEATS2, YIPF2, YOD1, YTHDF1, YWHAE, YWHAQ, ZBED4, ZBTB10, ZBTB21, ZBTB33, ZBTB39, ZBTB47, ZDHHC13, ZDHHC7, ZFAND4, ZFP1, ZFP91,
ZFYVE9, ZGPAT, ZKSCAN1, ZKSCAN8, ZMYND11, ZNF12, ZNF148, ZNF160, ZNF207, ZNF217, ZNF280C, ZNF286A, ZNF346, ZNF367, ZNF395, ZNF426, ZNF451, ZNF518A, ZNF526, ZNF557, ZNF562, ZNF580, ZNF605, ZNF615, ZNF644,
ZNF655, ZNF681, ZNF703, ZNF717, ZNF761, ZNF780A, ZNF800, ZNF805, ZNF844, ZNF850, ZPR1, ZSCAN25, ZSCAN26, ZSWIM3

Targets supported by PAR-CLIP, qCLASH (26):
- ARHGEF7 (Rho guanine nucleotide exchange factor 7)
- ATP5F1B (ATP synthase F1 subunit beta)
- CRTC3 (CREB regulated transcription coactivator 3)
- DAZAP1 (DAZ associated protein 1)
- EIF1 (eukaryotic translation initiation factor 1)
- EIF4B (eukaryotic translation initiation factor 4B)
- GIT1 (GIT ArfGAP 1)
- GPI (glucose-6-phosphate isomerase)
- H2AC17 (H2A clustered histone 17)
- MIDN (midnolin)
- MT-CO1 (mitochondrially encoded cytochrome c oxidase I)
- MYO1C (myosin IC)
- NAV2 (neuron navigator 2)
- PACS1 (phosphofurin acidic cluster sorting protein 1)
- PHB2 (prohibitin 2)
- PTPN1 (protein tyrosine phosphatase non-receptor type 1)
- RTRAF (RNA transcription, translation and transport factor)
- SELENON (selenoprotein N)
- SF3B4 (splicing factor 3b subunit 4)
- SMARCC2 (SWI/SNF related BAF chromatin remodeling complex subunit C2)
- SYNGR2 (synaptogyrin 2)
- TIMP2 (TIMP metallopeptidase inhibitor 2)
- TNRC18 (trinucleotide repeat containing 18)
- TRIM47 (tripartite motif containing 47)
- UNC5B (unc-5 netrin receptor B)
- ZFP36 (ZFP36 zinc finger CCCH-type)

Targets supported by qCLASH (63):
- FOXA2 (forkhead box A2)
- TNKS2 (tankyrase 2)
- ABCC8 (ATP binding cassette subfamily C member 8)
- RETREG2 (reticulophagy regulator family member 2)
- NCAPD2 (non-SMC condensin I complex subunit D2)
- COPG2 (coat protein complex I subunit gamma 2)
- FSCN1 (fascin actin-bundling protein 1)
- DPH3 (diphthamide biosynthesis 3)
- ZYX (zyxin)
- CHMP3 (charged multivesicular body protein 3)
- ATP6V0C (ATPase H+ transporting V0 subunit c)
- TOP2B (DNA topoisomerase II beta)
- IGFBP7 (insulin like growth factor binding protein 7)
- PIP4K2C (phosphatidylinositol-5-phosphate 4-kinase type 2 gamma)
- GRINA (glutamate ionotropic receptor NMDA type subunit associated protein 1)
- STAC (SH3 and cysteine rich domain)
- OXA1L (OXA1L mitochondrial inner membrane insertase)
- PSMD3 (proteasome 26S subunit, non-ATPase 3)
- HOXB9 (homeobox B9)
- BACE2 (beta-secretase 2)
- ABHD14A-ACY1 (ABHD14A-ACY1 readthrough)
- MT-ND1 (mitochondrially encoded NADH dehydrogenase 1)
- ENTPD2 (ectonucleoside triphosphate diphosphohydrolase 2)
- MT-CO2 (mitochondrially encoded cytochrome c oxidase II)
- ENSG00000250644
- CSNK1A1 (casein kinase 1 alpha 1)
- ADH5 (alcohol dehydrogenase 5 (class III), chi polypeptide)
- MT-ND4 (mitochondrially encoded NADH dehydrogenase 4)
- PEDS1 (plasmanylethanolamine desaturase 1)
- GLRX3 (glutaredoxin 3)
- PRDX5 (peroxiredoxin 5)
- KDELR1 (KDEL endoplasmic reticulum protein retention receptor 1)
- DPP3 (dipeptidyl peptidase 3)
- NCEH1 (neutral cholesterol ester hydrolase 1)
- NUP188 (nucleoporin 188)
- ZCCHC24 (zinc finger CCHC-type containing 24)
- SSH2 (slingshot protein phosphatase 2)
- SRP68 (signal recognition particle 68)
- AP2S1 (adaptor related protein complex 2 subunit sigma 1)
- NBAS (NBAS subunit of NRZ tethering complex)
- ATP11A (ATPase phospholipid transporting 11A)
- ZNF66 (zinc finger protein 66)
- ESRP1 (epithelial splicing regulatory protein 1)
- EMC10 (ER membrane protein complex subunit 10)
- GPKOW (G-patch domain and KOW motifs)
- COTL1 (coactosin like F-actin binding protein 1)
- ENSG00000248751
- PDCD6IP (programmed cell death 6 interacting protein)
- TGM2 (transglutaminase 2)
- VEZF1 (vascular endothelial zinc finger 1)
- TALDO1 (transaldolase 1)
- ZCCHC10 (zinc finger CCHC-type containing 10)
- MT-ND4L (mitochondrially encoded NADH 4L dehydrogenase)
- MT-ND5 (mitochondrially encoded NADH dehydrogenase 5)
- FLNA (filamin A)
- ZDHHC24 (zDHHC palmitoyltransferase 24)
- SAMTOR (S-adenosylmethionine sensor upstream of mTORC1)
- VTI1A (vesicle transport through interaction with t-SNAREs 1A)
- SAP130 (Sin3A associated protein 130)
- MT-ND2 (mitochondrially encoded NADH dehydrogenase 2)
- ZNF318 (zinc finger protein 318)
- MT-ATP6 (mitochondrially encoded ATP synthase 6)
- PXN (paxillin)
